microRNA set: GO0032300 mismatch repair complex
Species: Homo sapiens
Database: miEAA, miRWalk GO mature

microRNAs (11):
- hsa-miR-151a-3p
- hsa-miR-155-5p
- hsa-miR-15a-5p
- hsa-miR-16-5p
- hsa-miR-296-3p
- hsa-miR-30a-5p
- hsa-miR-31-5p
- hsa-miR-324-5p
- hsa-miR-484
- hsa-miR-615-3p
- hsa-miR-96-5p
